Organism: Homo sapiens
Source: Enrichr library Rummagene signatures
Set type: gene sets mined from supplementary tables of open-access papers
Resource: https://rummagene.com/

Labelled down (95):
- NR2F1 (nuclear receptor subfamily 2 group F member 1)
- NME1-NME2 (NME1-NME2 readthrough)
- CFAP97 (cilia and flagella associated protein 97)
- VGF (VGF nerve growth factor inducible)
- MKX (mohawk homeobox)
- NDUFS7 (NADH:ubiquinone oxidoreductase core subunit S7)
- PCCA (propionyl-CoA carboxylase subunit alpha)
- GFUS (GDP-L-fucose synthase)
- NDUFA10 (NADH:ubiquinone oxidoreductase subunit A10)
- MT2A (metallothionein 2A)
- TCTN1 (tectonic family member 1)
- ACAD11 (acyl-CoA dehydrogenase family member 11)
- AP3S1 (adaptor related protein complex 3 subunit sigma 1)
- USP46 (ubiquitin specific peptidase 46)
- SAMD13 (sterile alpha motif domain containing 13)
- PLCL2 (phospholipase C like 2)
- TSPAN5 (tetraspanin 5)
- ETFDH (electron transfer flavoprotein dehydrogenase)
- FAR1 (fatty acyl-CoA reductase 1)
- TMEM200A (transmembrane protein 200A)
- ADGRG6 (adhesion G protein-coupled receptor G6)
- FGF9 (fibroblast growth factor 9)
- CYP27B1 (cytochrome P450 family 27 subfamily B member 1)
- NTSR1 (neurotensin receptor 1)
- NDUFV1 (NADH:ubiquinone oxidoreductase core subunit V1)
- IMPA1 (inositol monophosphatase 1)
- ACOX2 (acyl-CoA oxidase 2)
- ACAT1 (acetyl-CoA acetyltransferase 1)
- GNG5B (G protein subunit gamma 5B)
- TANK (TRAF family member associated NFKB activator)
- GRHPR (glyoxylate and hydroxypyruvate reductase)
- SATB2 (SATB homeobox 2)
- D2HGDH (D-2-hydroxyglutarate dehydrogenase)
- RDX (radixin)
- NME2 (NME/NM23 nucleoside diphosphate kinase 2)
- TBC1D19 (TBC1 domain family member 19)
- ASNS (asparagine synthetase (glutamine-hydrolyzing))
- EMP3 (epithelial membrane protein 3 (MAM blood group))
- CPVL (carboxypeptidase vitellogenic like)
- RPF1 (ribosome production factor 1 homolog)
- DNPH1 (2'-deoxynucleoside 5'-phosphate N-hydrolase 1)
- JAG1 (jagged canonical Notch ligand 1)
- LRRC26 (leucine rich repeat containing 26)
- APOO (apolipoprotein O)
- TARBP1 (tRNA guanosine 2 -O-methyltransferase TARBP1)
- GNG5 (G protein subunit gamma 5)
- PDLIM5 (PDZ and LIM domain 5)
- BIVM (basic, immunoglobulin-like variable motif containing)
- ACSL5 (acyl-CoA synthetase long chain family member 5)
- AP1S2 (adaptor related protein complex 1 subunit sigma 2)
- TRAP1 (TNF receptor associated protein 1)
- SMARCAD1 (SNF2 related chromatin remodeling ATPase with DExD box 1)
- PKIB (cAMP-dependent protein kinase inhibitor beta)
- KHDC1 (KH domain containing 1)
- CCDC25 (coiled-coil domain containing 25)
- ETS2 (ETS proto-oncogene 2, transcription factor)
- TNS3 (tensin 3)
- TRIM66 (tripartite motif containing 66)
- ZIC2 (Zic family zinc finger 2)
- KHDC1L (KH domain containing 1 like)
- GALNT18 (polypeptide N-acetylgalactosaminyltransferase 18)
- ACTR5 (actin related protein 5)
- GIT1 (GIT ArfGAP 1)
- SEMA3A (semaphorin 3A)
- SESTD1 (SEC14 and spectrin domain containing 1)
- SSBP4 (single stranded DNA binding protein 4)
- COMTD1 (catechol-O-methyltransferase domain containing 1)
- SSX2IP (SSX family member 2 interacting protein)
- STAMBPL1 (STAM binding protein like 1)
- GNAI1 (G protein subunit alpha i1)
- SAMD5 (sterile alpha motif domain containing 5)
- SYCE1L (synaptonemal complex central element protein 1 like)
- DDX41 (DEAD-box helicase 41)
- TMEM131L (transmembrane 131 like)
- ERI1 (exoribonuclease 1)
- MT1X (metallothionein 1X)
- ZDHHC2 (zDHHC palmitoyltransferase 2)
- ENC1 (ectodermal-neural cortex 1)
- FAM241A (family with sequence similarity 241 member A)
- NICN1 (nicolin 1, tubulin polyglutamylase complex subunit)
- MPC1 (mitochondrial pyruvate carrier 1)
- JPT1 (Jupiter microtubule associated homolog 1)
- FOXC1 (forkhead box C1)
- DDAH1 (dimethylarginine dimethylaminohydrolase 1)
- EFNB2 (ephrin B2)
- ABCC4 (ATP binding cassette subfamily C member 4 (PEL blood group))
- RAMP1 (receptor activity modifying protein 1)
- ARHGAP29 (Rho GTPase activating protein 29)
- MID1 (midline 1)
- PRR7 (proline rich 7, synaptic)
- TMEM160 (transmembrane protein 160)
- DDX10 (DEAD-box helicase 10)
- NME2P1 (NME2 pseudogene 1)
- ODAD2 (outer dynein arm docking complex subunit 2)
- SAP30 (Sin3A associated protein 30)

Gene list: PMC4200523-ncomms6114-s6.xls-Down-regulated genes-Unnamed 0
Study: PMC4200523
